Set: fmod
Organism: Homo sapiens
Source: Harmonizome dataset GeneRIF Biological Term Annotations
Set type: biological term
Association: gene-biological term associations from literature-supported statements describing functions of genes
Measurement: association by literature curation
fibromodulin. Fibromodulin belongs to the family of small interstitial proteoglycans. The encoded protein possesses a central region containing leucine-rich repeats with 4 keratan sulfate chains, flanked by terminal domains containing disulphide bonds. Owing to the interaction with type I and type II collagen fibrils and in vitro inhibition of fibrillogenesis, the encoded protein may play a role in the assembly of extracellular matrix. It may also regulate TGF-beta activities by sequestering TGF-beta into the extracellular matrix. Sequence variations in this gene may be associated with the pathogenesis of high myopia. Alternative splicing results in multiple transcript variants. [provided by RefSeq, Jun 2013] (NCBI Entrez Gene Database, 2331)

Genes (2):
- BGN (biglycan)
- FMOD (fibromodulin)
